GO term: ATP transport
Species: Drosophila melanogaster
Database: Gene Ontology annotations
Description: The directed movement of ATP, adenosine triphosphate, into, out of or within a cell, or between cells, by means of some agent such as a transporter or pore.
Identifier: GO:0015867
Parent terms: is a purine ribonucleotide transport; is a adenine nucleotide transport
Child terms with annotated genes: mitochondrial ATP transmembrane transport (2)
Aspect: biological process
Evidence codes: IBA biological aspect of ancestor; IEA electronic annotation

Genes annotated directly (3):
- MFS18 (Major Facilitator Superfamily Transporter 18): involved in, IBA
- PMP34 (Peroxisomal Membrane Protein 34): involved in, IEA
- SCaMC (Short Calcium-binding Mitochondrial Carrier): involved in, IEA

Further genes annotated to more specific terms (2):
- Ant2 (Adenine nucleotide translocase 2)
- sesB (stress-sensitive B)
